Organism: Xenopus tropicalis
Source: Gene Ontology annotations
Aspect: biological process
Evidence codes: ISS sequence or structural similarity

Genes annotated directly (3):
- usp44 (ubiquitin specific peptidase 44): acts upstream of or within, ISS
- fbxo5 (F-box protein 5): acts upstream of or within, ISS (happens during mitotic cell cycle)
- mad2l2 (mitotic arrest deficient 2 like 2): acts upstream of or within, ISS

GO term: negative regulation of ubiquitin protein ligase activity
Any process that stops, prevents or reduces the frequency, rate or extent of ubiquitin protein ligase activity.
Identifier: GO:1904667
Synonyms: down regulation of protein ubiquitination activity; down regulation of ubiquitin ligase activity; down regulation of ubiquitin protein ligase activity; down-regulation of protein ubiquitination activity; down-regulation of ubiquitin ligase activity; down-regulation of ubiquitin protein ligase activity
Parent terms: is a negative regulation of ubiquitin-protein transferase activity; is a regulation of ubiquitin protein ligase activity
